SMCHD1 (structural maintenance of chromosomes flexible hinge domain containing 1)
Homo sapiens, TransmiR v3, ChIP-seq

Level 1: binding at a predicted promoter (4):
hsa-mir-8089 hsa-mir-12136 hsa-mir-3648-2 hsa-mir-10396a

Level 2: binding at a promoter supported by high-throughput data (2):
- hsa-mir-4461
- hsa-mir-4485
